# holoprosencephaly 12

Organism: Xenopus laevis
Source: Alliance of Genome Resources disease annotations
Evidence codes: IEA electronic annotation

A holoprosencephaly that is characterized by abnormal separation of the embryonic forebrain resulting in dysmorphic facial features and often, but not always, impaired neurologic development and that has material basis in heterozygous mutation in the CNOT1 gene on chromosome 16q21.

Associated genes (2):
- cnot1.L (CCR4-NOT transcription complex subunit 1 L homeolog): implicated via orthology, IEA based on CNOT1 (Hsa)
- cnot1.S (CCR4-NOT transcription complex subunit 1 S homeolog): implicated via orthology, IEA based on CNOT1 (Hsa)

Identifier: DOID:0081398
Synonyms: holoprosencephaly 12, with or without pancreatic agenesis; HPE12
Parent terms: is a autosomal dominant disease; is a holoprosencephaly
